Organism: Homo sapiens
Source: Enrichr library PheWeb 2019
Set type: genes mapped to variants associated with a trait
Resource: http://pheweb.sph.umich.edu/

Genes (23):
- SGCG (sarcoglycan gamma)
- LMX1B (LIM homeobox transcription factor 1 beta)
- MGAT4A (alpha-1,3-mannosyl-glycoprotein 4-beta-N-acetylglucosaminyltransferase A)
- SMYD3 (SET and MYND domain containing 3)
- NUDT10 (nudix hydrolase 10)
- PTTG1 (PTTG1 regulator of sister chromatid separation, securin)
- KCNS3 (potassium voltage-gated channel modifier subfamily S member 3)
- MSH6 (mutS homolog 6)
- RORA (RAR related orphan receptor A)
- ARHGAP24 (Rho GTPase activating protein 24)
- IL1RAPL1 (interleukin 1 receptor accessory protein like 1)
- RALGAPA2 (Ral GTPase activating protein catalytic subunit alpha 2)
- TWSG1 (twisted gastrulation BMP signaling modulator 1)
- TMEM26 (transmembrane protein 26)
- ADAM18 (ADAM metallopeptidase domain 18)
- KALRN (kalirin RhoGEF kinase)
- KCNMA1 (potassium calcium-activated channel subfamily M alpha 1)
- ATP10B (ATPase phospholipid transporting 10B (putative))
- RHOB (ras homolog family member B)
- ADCY2 (adenylate cyclase 2)
- MID1IP1 (MID1 interacting protein 1)
- MYL9 (myosin light chain 9)
- BMP15 (bone morphogenetic protein 15)

Gene set: Chronic venous insufficiency [CVI]
